Organism: Danio rerio
Source: Gene Ontology annotations
Aspect: biological process
Evidence codes: IBA biological aspect of ancestor; IEA electronic annotation; ISS sequence or structural similarity

Genes annotated directly (1):
- gfm2: involved in, IEA; ISS; IBA

Genes annotated directly: involved in, ISS (5):
ascc3, ddrgk1, pelo, ufl1, ufsp2

Further genes annotated to more specific terms (10):
znf598, rnf14, rack1, mtrfr, trip4, hbs1l, ltn1, rnf25, nemf, skic8

GO term: ribosome disassembly
The disaggregation of a ribosome into its constituent components; includes the dissociation of ribosomal subunits.
Identifier: GO:0032790
Parent terms: is a organelle disassembly
Child terms with annotated genes: rescue of stalled cytosolic ribosome (14)
